# negative regulation of ubiquitin-dependent protein catabolic process

Organism: Mus musculus
Source: Gene Ontology annotations
Aspect: biological process
Evidence codes: IBA biological aspect of ancestor; IDA direct assay; IEA electronic annotation; IGI genetic interaction; IMP mutant phenotype; ISO sequence orthology; ISS sequence or structural similarity

Any process that stops, prevents, or reduces the frequency, rate or extent of ubiquitin-dependent protein catabolic process.

Genes annotated directly (11):
- Cdkn2a (cyclin dependent kinase inhibitor 2A): acts upstream of or within, IDA PMID:23277542 | involved in, ISO
- Dmwd (dystrophia myotonica-containing WD repeat motif): involved in, IBA
- Psen1 (presenilin 1): involved in, IMP PMID:20208556; IEA
- Wdr20rt (WD repeat domain 20, retrogene): involved in, IBA
- Psen2 (presenilin 2): involved in, IMP PMID:20208556; IEA
- Sufu (SUFU negative regulator of hedgehog signaling): acts upstream of or within, IGI with Spop PMID:19684112
- Wnt1 (WNT family member 1): acts upstream of or within, IDA (has input Smad7) PMID:16601693
- Sgta (small glutamine-rich tetratricopeptide repeat (TPR)-containing, alpha): involved in, ISS; IEA; ISO
- Prmt6 (protein arginine N-methyltransferase 6): involved in, IDA PMID:26070566
- Anks1 (ankyrin repeat and SAM domain containing 1): acts upstream of or within, IDA PMID:20100865
- Qrich2 (glutamine rich 2): involved in, IMP PMID:30683861; ISO

Genes annotated directly: involved in, ISO (4):
Rpl5, Svip, Trim39, Usp5

Genes annotated directly: involved in, IEA; ISO (8):
- Hfe (homeostatic iron regulator)
- Hipk2 (homeodomain interacting protein kinase 2)
- Kat2b (K(lysine) acetyltransferase 2B)
- Pml (promyelocytic leukemia)
- Rpl11 (ribosomal protein L11)
- Rpl23 (ribosomal protein L23)
- Rps7 (ribosomal protein S7)
- Usp14 (ubiquitin specific peptidase 14)

Genes annotated directly: acts upstream of or within, ISO (8):
- Ins2 (insulin II)
- Fbxw7 (F-box and WD-40 domain protein 7)
- Mtor (mechanistic target of rapamycin kinase)
- Ins1 (insulin I)
- Gsk3b (glycogen synthase kinase 3 beta)
- Fbxw8 (F-box and WD-40 domain protein 8)
- Pdcl3 (phosducin-like 3)
- Rbx1 (ring-box 1)

Further genes annotated to more specific terms (44):
- Bag5 (BCL2-associated athanogene 5)
- Bag6 (BCL2-associated athanogene 6)
- Caml (calcium modulating ligand)
- Cbx4 (chromobox 4)
- Ccar2 (cell cycle activator and apoptosis regulator 2)
- Clec16a (C-type lectin domain family 16, member A)
- Csnk2a2 (casein kinase 2, alpha prime polypeptide)
- Csnk2b (casein kinase 2, beta polypeptide)
- Ddrgk1 (DDRGK domain containing 1)
- Eif3h (eukaryotic translation initiation factor 3, subunit H)
- Fbxo32 (F-box protein 32)
- Fbxo38 (F-box protein 38)
- Fhit (fragile histidine triad gene)
- Gipc1 (GIPC PDZ domain containing family, member 1)
- Hsp90ab1 (heat shock protein 90 alpha (cytosolic), class B member 1)
- Igf2bp2 (insulin-like growth factor 2 mRNA binding protein 2)
- Kat2a (K(lysine) acetyltransferase 2A)
- Klhl40 (kelch-like 40)
- Map1a (microtubule-associated protein 1 A)
- Mapk3 (mitogen-activated protein kinase 3)
- Mtm1 (X-linked myotubular myopathy gene 1)
- N4bp1 (NEDD4 binding protein 1)
- Nop53 (NOP53 ribosome biogenesis factor)
- Ogt (O-linked N-acetylglucosamine (GlcNAc) transferase (UDP-N-acetylglucosamine:polypeptide-N-acetylglucosaminyl transferase))
- Pabpn1l (poly(A)binding protein nuclear 1-like)
- Park7 (Parkinson disease (autosomal recessive, early onset) 7)
- Pbk (PDZ binding kinase)
- Phf20l1 (PHD finger protein 20-like 1)
- Rybp (RING1 and YY1 binding protein)
- Senp1 (SUMO1/sentrin specific peptidase 1)
- Shh (sonic hedgehog signaling molecule)
- Smarcc1 (SWI/SNF related BAF chromatin remodeling complex subunit C1)
- Stk33 (serine/threonine kinase 33)
- Styx (serine/threonine/tyrosine interaction protein)
- Taf9 (TATA-box binding protein associated factor 9)
- Tlk2 (tousled-like kinase 2 (Arabidopsis))
- Ttc36 (tetratricopeptide repeat domain 36)
- Ubxn1 (UBX domain protein 1)
- Uchl5 (ubiquitin carboxyl-terminal esterase L5)
- Usp26 (ubiquitin specific peptidase 26)
- Usp38 (ubiquitin specific peptidase 38)
- Usp7 (ubiquitin specific peptidase 7)
- Usp9x (ubiquitin specific peptidase 9, X chromosome)
- Wac (WW domain containing adaptor with coiled-coil)

Identifier: GO:2000059
Parent terms: is a negative regulation of protein catabolic process; is a regulation of ubiquitin-dependent protein catabolic process
Regulates: negatively regulates ubiquitin-dependent protein catabolic process
Child terms with annotated genes: negative regulation of proteasomal ubiquitin-dependent protein catabolic process (51)
